# small GTPase binding

Organism: Mus musculus
Source: Gene Ontology annotations
Aspect: molecular function
Evidence codes: IBA biological aspect of ancestor; IDA direct assay; IEA electronic annotation; IMP mutant phenotype; IPI physical interaction; ISO sequence orthology; ISS sequence or structural similarity; TAS traceable author statement

Binding to a small monomeric GTPase.

Genes annotated directly (92):
- Abi2 (abl interactor 2): contributes to, ISO
- Acap2 (ArfGAP with coiled-coil, ankyrin repeat and PH domains 2): enables, IPI with Rab35 PMID:23572513
- Als2 (alsin Rho guanine nucleotide exchange factor): enables, ISO; ISS; IBA; IEA
- Als2cl (ALS2 C-terminal like): enables, IPI with UniProtKB:P20339 PMID:15388334; IBA
- Ankrd27 (ankyrin repeat domain 27): enables, IDA PMID:19403694; IEA; ISO
- Arhgap44 (Rho GTPase activating protein 44): enables, IPI with Rac1 (occurs in hippocampal formation) PMID:24352656
- Arhgef7 (Rho guanine nucleotide exchange factor): contributes to, ISO
- Atp6ap1 (ATPase, H+ transporting, lysosomal accessory protein 1): enables, IPI with Rab7 PMID:22467241
- Bicd2 (BICD cargo adaptor 2): enables, IPI with UniProtKB:P20340 PMID:12447383
- Bicdl1 (BICD family like cargo adaptor 1): enables, IDA PMID:20360680
- Bicdl2 (BICD family like cargo adaptor 2): enables, IDA PMID:20360680
- Brk1 (BRICK1, SCAR/WAVE actin-nucleating complex subunit): contributes to, IEA; ISO
- C9orf72 (C9orf72, member of C9orf72-SMCR8 complex): enables, IPI with Rab7 PMID:24549040; IPI with Rab1a PMID:24549040; IEA; ISO
- Cimap3 (ciliary microtubule associated protein 3): enables, IPI with UniProtKB:P20340 PMID:20643351; IPI with UniProtKB:P61006 PMID:20643351; IEA; ISO
- Coro1c (coronin, actin binding protein 1C): enables, IPI with Rac1 PMID:25074804
- Cyfip1 (cytoplasmic FMR1 interacting protein 1): contributes to, IEA; ISO | enables, IEA; ISS
- Dennd1a (DENN domain containing 1A): enables, IPI with Rab35 PMID:20159556; IEA
- Dennd1b (DENN domain containing 1B): enables, IPI with Rab35 PMID:26774822; IEA
- Dennd5a (DENN domain containing 5A): enables, IDA PMID:7631419; IEA; IBA
- Dennd5b (DENN domain containing 5B): enables, IEA; IBA
- Dgki (diacylglycerol kinase, iota): enables, IPI with Rasgrp3 PMID:15894621
- Diaph1 (diaphanous related formin 1): enables, IDA (has input Rhoa) PMID:9214622; IEA
- Dock10 (dedicator of cytokinesis 10): enables, IPI with Cdc42 (has input Cdc42) PMID:15710388; IPI with Rhoj (has input Rhoj) PMID:15710388; IEA
- Dock11 (dedicator of cytokinesis 11): enables, IPI with Cdc42 (has input Cdc42) PMID:15710388; IEA
- Dock7 (dedicator of cytokinesis 7): enables, IDA PMID:16982419; ISO
- Dock9 (dedicator of cytokinesis 9): enables, IPI with Cdc42 (has input Cdc42) PMID:15710388; IEA
- Drc4 (dynein regulatory complex subunit 4): enables, IDA PMID:18396146; IEA
- Dvl2 (dishevelled segment polarity protein 2): enables, IPI with UniProtKB:P63000 PMID:23109420
- Ect2 (epithelial cell transforming 2): enables, IPI with Rhoc (has input Rhoc) PMID:8464478
- Eps8 (EGFR pathway substrate 8): enables, IDA PMID:11524436
- Erc1 (ELKS/RAB6-interacting/CAST family member 1): enables, IDA PMID:11929610
- Exoc2 (exocyst complex component 2): enables, IDA PMID:12624092; IEA; ISO
- Exph5 (exophilin 5): enables, IEA; ISS; ISO
- Fmnl1 (formin-like 1): enables, IDA PMID:21148482; IEA
- Gga1 (golgi associated, gamma adaptin ear containing, ARF binding protein 1): enables, IEA; IBA; ISO
- Gga2 (golgi associated, gamma adaptin ear containing, ARF binding protein 2): enables, IEA; ISO; IBA
- Gga3 (golgi associated, gamma adaptin ear containing, ARF binding protein 3): enables, IEA; ISO; IBA
- Hps4 (HPS4, biogenesis of lysosomal organelles complex 3 subunit 2): enables, IPI with Rab9 PMID:20048159; IPI with Rab9 PMID:26620560; IEA; ISO
- Ipo9 (importin 9): enables, TAS PMID:11493596; IEA
- Iqgap1 (IQ motif containing GTPase activating protein 1): enables, IPI with Rhoa (has input Rhoa) PMID:18604197; IEA; ISO
- Iqgap3 (IQ motif containing GTPase activating protein 3): enables, IPI with Hras (has input Hras) PMID:18604197
- Kif16b (kinesin family member 16B): enables, IPI with Rab14 PMID:21238925
- Lrrk2 (leucine-rich repeat kinase 2): enables, IPI with Cdc42 PMID:21048939; IEA; ISO
- Mical1 (microtubule associated monooxygenase, calponin and LIM domain containing 1): enables, IPI with Rab8a PMID:18094055
- Micall1 (microtubule associated monooxygenase, calponin and LIM domain containing -like 1): enables, IPI with Rab8a PMID:18094055; IPI with Rab35 PMID:23572513; IBA; IEA; 1 more
- Micall2 (MICAL-like 2): enables, IPI with UniProtKB:F1PTE3 PMID:18094055; IPI with Rab8a PMID:18094055; IPI with Rab8b PMID:18094055; IPI with UniProtKB:P51153 PMID:20008558; 1 more
- Mlph (melanophilin): enables, IDA PMID:11856727; IEA; ISO
- Mtss2 (MTSS I-BAR domain containing 2): enables, IDA PMID:18413296; IEA; ISO
- Myo5a (myosin VA): enables, IPI with UniProtKB:P61026 PMID:22908308; ISO
- Myrip (myosin VIIA and Rab interacting protein): enables, IDA PMID:12221080; IEA; ISO PMID:11964381
- Ncf2 (neutrophil cytosolic factor 2): enables, IPI with UniProtKB:P15153 PMID:9490028
- Nckap1 (NCK-associated protein 1): contributes to, IEA; ISO
- Net1 (neuroepithelial cell transforming gene 1): enables, IDA PMID:23184663
- Ngfr (nerve growth factor receptor (TNFR superfamily, member 16)): enables, IDA PMID:22460790
- Nxt1 (NTF2-related export protein 1): enables, IDA PMID:10567585
- Pak1 (p21 (RAC1) activated kinase 1): contributes to, ISO
- Pak3 (p21 (RAC1) activated kinase 3): enables, IPI with UniProtKB:P17081 PMID:10445846
- Pard6a (par-6 family cell polarity regulator alpha): enables, IDA PMID:10954424
- Pfn1 (profilin 1): enables, IPI with UniProtKB:P17081 PMID:10445846
- Pkn1 (protein kinase N1): enables, IEA; ISS; ISO
- Pot1b (protection of telomeres 1B): enables, IDA PMID:23954637
- Prkch (protein kinase C, eta): enables, IPI with Rala PMID:21346190
- Rab3ip (RAB3A interacting protein): enables, IDA PMID:25673879; IMP PMID:26258637; IDA PMID:31204173
- Rab8a (RAB8A, member RAS oncogene family): enables, ISS
- Rabggta (Rab geranylgeranyl transferase, a subunit): enables, ISS; ISO; IEA
- Raf1 (Raf1 proto-oncogene, serine/threonine kinase): enables, IPI with Hras (has input Hras) PMID:16954213
- Ralbp1 (ralA binding protein 1): enables, IPI with Rala PMID:8570186; IEA; ISO
- Ranbp10 (RAN binding protein 10): enables, IPI with Ran (has input Ran) PMID:18347012
- Ranbp17 (RAN binding protein 17): enables, TAS PMID:11071879; IEA
- Ranbp9 (RAN binding protein 9): enables, ISO PMID:11470507
- Rangap1 (RAN GTPase activating protein 1): enables, IBA; ISO; IEA
- Rangrf (RAN guanine nucleotide release factor): enables, IDA PMID:10811801; IBA; IEA; ISO
- Rap1a (Rap1a member of RAS oncogene family): enables, IPI with Rasgrp3 PMID:15894621
- Rapgef4 (Rap guanine nucleotide exchange factor (GEF) 4): enables, IPI with UniProtKB:P61224 PMID:18660803
- Rasgrp3 (RAS, guanyl releasing protein 3): enables, IDA PMID:15545601; IPI with Rap1a (has input Rap1a) PMID:15894621
- Rasip1 (Ras interacting protein 1): enables, ISO PMID:15031288
- Rassf1 (Ras association (RalGDS/AF-6) domain family member 1): enables, IDA PMID:23294242
- Rbsn (rabenosyn, RAB effector): enables, IPI with Rab5c (has input Rab5c) PMID:20534488; IPI with Rab5a (has input Rab5a) PMID:20534488
- Rcc2 (regulator of chromosome condensation 2): enables, IPI with Rac1 PMID:25074804; IBA; IEA; ISO
- Rgl3 (ral guanine nucleotide dissociation stimulator-like 3): enables, IDA PMID:10869344; IPI with Rit2 PMID:10869344
- Rims1 (regulating synaptic membrane exocytosis 1): enables, IEA; ISS (occurs in brain); ISO
- Rin1 (Ras and Rab interactor 1): enables, IDA PMID:12574403; IBA
- Rin3 (Ras and Rab interactor 3): enables, ISS; IBA; IEA; ISO
- Rtkn (rhotekin): enables, IDA PMID:15996550; IDA PMID:8662891; IEA; ISO
- Sgsm1 (small G protein signaling modulator 1): enables, IPI with Rab9b PMID:25220469; IPI with Rab9 PMID:25220469; ISO
- Srgap1 (SLIT-ROBO Rho GTPase activating protein 1): enables, IDA PMID:11672528; IEA
- Srgap2 (SLIT-ROBO Rho GTPase activating protein 2): enables, IDA PMID:19737524; IEA; ISO
- Strip1 (striatin interacting protein 1): enables, IPI with UniProtKB:B7Z964, UniProtKB:Q13033, UniProtKB:Q86XZ8, UniProtKB:Q9BRV8 (part of FAR/SIP/STRIPAK complex) PMID:25743393
- Tbc1d13 (TBC1 domain family, member 13): enables, IDA PMID:22762500
- Wasf1 (WASP family, member 1): contributes to, IEA; ISO
- Wdr44 (WD repeat domain 44): enables, ISS; ISO; IEA
- Xpo7 (exportin 7): enables, TAS PMID:11071879; IEA

Genes annotated directly: enables, ISS; ISO (10):
Ric1, Chml, Tnpo3, Flna, Rptor, Rabggtb, Chm, Rab3gap1, Depdc5, Nutf2

Genes annotated directly: enables, IEA; ISO (50):
Abca1, Ap1g1, Ap3m1, Arhgap1, Arhgef16, Cav1, Cyrib, Dapk3, Dnm1l, Dvl3, Ehd1, Evi5, Evi5l, Exoc5, Fgd1, Hps6, Ift20, Iqgap2, Kif3b, Mapkap1, Ndrg1, Nox1, Noxa1, Ocrl, Pak2,
Pde6d, Pih1d2, Ppp6r1, Rap1gap, Rapgef6, Rcc1, Rhobtb3, Rnf152, Rnf41, Rock1, Sgsm2, Sh3bp4, Sike1, Sod1, Sorl1, Tbc1d20, Tbc1d21, Tbc1d30, Tbc1d7, Tnfaip1, Unc13d, Usp33, Usp6nl, Was, Xpo5

Genes annotated directly: enables, ISS; IEA; ISO (10):
Arhgdib, Arhgef2, Hace1, Lztr1, Mycbp2, Rab11fip3, Rab11fip4, Rgp1, Sgsm3, Whamm

Genes annotated directly: enables, ISO (48):
Vps4a, Appl2, Strn3, Rab29, Braf, Npc1l1, Bicd1, Garre1, Dmxl2, Cib1, Map3k11, Pex5, Birc5, Kctd13, Gria1, Rasgrf1, Vcl, Xpo4, Ulk1, Rab7, Rab34, Picalm, Cdkl5, Myo5b, Mfn2,
Tsc2, Prkaca, Nup153, Pex5l, Adcyap1r1, Mtmr7, Atp7a, Anxa2, Lsm2, Rac1, Myo9b, Akap13, Stx4a, Plekha8, Kif3a, Llgl1, Cdc42bpb, Myo1c, Rusc2, Odf2, Afdn, Arhgdia, Nsf

Genes annotated directly: enables, IEA (44):
- Cdc42se1 (CDC42 small effector 1)
- Cdc42se2 (CDC42 small effector 2)
- Cse1l (chromosome segregation 1 like)
- Cyfip2 (cytoplasmic FMR1 interacting protein 2)
- Cyria (CYFIP related Rac1 interactor A)
- Daam1 (dishevelled associated activator of morphogenesis 1)
- Daam2 (dishevelled associated activator of morphogenesis 2)
- Dennd1c (DENN domain containing 1C)
- Diaph2 (diaphanous related formin 2)
- Diaph3 (diaphanous related formin 3)
- Fmnl2 (formin-like 2)
- Fmnl3 (formin-like 3)
- Inf2 (inverted formin, FH2 and WH2 domain containing)
- Ipo11 (importin 11)
- Ipo13 (importin 13)
- Ipo4 (importin 4)
- Ipo5 (importin 5)
- Ipo7 (importin 7)
- Ipo8 (importin 8)
- Kpnb1 (karyopherin subunit beta 1)
- Pkn2 (protein kinase N2)
- Pkn3 (protein kinase N3)
- Rab11fip1 (RAB11 family interacting protein 1 (class I))
- Rab11fip2 (RAB11 family interacting protein 2 (class I))
- Rab11fip5 (RAB11 family interacting protein 5 (class I))
- Ranbp2 (RAN binding protein 2)
- Rims2 (regulating synaptic membrane exocytosis 2)
- Rims3 (regulating synaptic membrane exocytosis 3)
- Rims4 (regulating synaptic membrane exocytosis 4)
- Rock2 (Rho-associated coiled-coil containing protein kinase 2)
- Rph3a (rabphilin 3A)
- Rph3al (rabphilin 3A-like (without C2 domains))
- Sytl1 (synaptotagmin-like 1)
- Sytl2 (synaptotagmin-like 2)
- Sytl3 (synaptotagmin-like 3)
- Sytl4 (synaptotagmin-like 4)
- Sytl5 (synaptotagmin-like 5)
- Tnpo1 (transportin 1)
- Tnpo2 (transportin 2 (importin 3, karyopherin beta 2b))
- Xpo1 (exportin 1)
- Xpo6 (exportin 6)
- Xpot (exportin, tRNA (nuclear export receptor for tRNAs))
- Yipf1 (Yip1 domain family, member 1)
- Yipf2 (Yip1 domain family, member 2)

Genes annotated directly: enables, ISO; IEA (12):
- Dvl1 (dishevelled segment polarity protein 1)
- Errfi1 (ERBB receptor feedback inhibitor 1)
- Exoc8 (exocyst complex component 8)
- Farp1 (FERM, ARH/RhoGEF and pleckstrin domain protein 1)
- Gdi1 (GDP dissociation inhibitor 1)
- Gdi2 (GDP dissociation inhibitor 2)
- Golga5 (golgin A5)
- Itpka (inositol 1,4,5-trisphosphate 3-kinase A)
- Map2k1 (mitogen-activated protein kinase kinase 1)
- Plce1 (phospholipase C, epsilon 1)
- Tamalin (trafficking regulator and scaffold protein tamalin)
- Tmem127 (transmembrane protein 127)

Genes annotated directly: enables, IBA; IEA; ISO (7):
Ankfy1 Cdc42ep2 Cdc42ep5 Dennd10 Rabgap1 Rabgef1 Rilp

Genes annotated directly: enables, IBA (25):
Vps9d1, Gapvd1, Dock2, Golga4, Rin2, Rilpl2, Dock5, Cdc42ep4, Ehbp1, Plekhg2, Dock1, Git2, Rilpl1, Plekhg3, Dock3, Gm14137, Vps39, Plekhg1, Ehbp1l1, Rinl, Cdc42ep3, Cdc42ep1, Kntc1, Ccdc186, Trip11

Genes annotated directly: enables, IBA; ISO (4):
- Git1 (GIT ArfGAP 1)
- Rabgap1l (RAB GTPase activating protein 1-like)
- Rab3gap2 (RAB3 GTPase activating protein subunit 2)
- Dock4 (dedicator of cytokinesis 4)

Identifier: GO:0031267
Parent terms: is a GTPase binding
